Organism: Schizosaccharomyces pombe
Source: Gene Ontology annotations
Aspect: biological process
Evidence codes: IBA biological aspect of ancestor; IC inferred by curator

Genes annotated directly (2):
- gua1 (IMP dehydrogenase Gua1): involved in, IC
- hpt1 (xanthine phosphoribosyltransferase): involved in, IBA

GO term: XMP salvage
Any process which produces xanthosine monophosphate from derivatives of it, without de novo synthesis.
Identifier: GO:0032265
Parent terms: is a XMP biosynthetic process; is a purine ribonucleotide salvage
